Organism: Homo sapiens
Source: ChEA3 tissue library, upper GI
Content: genes co-expressed with the factor in samples of this tissue

Co-expressed genes (300):
RPL7P10, BRS3, RP11-328J14.2, SDCBPP2, CDC20, C3P1, RP11-482L11.1, SAP130, GAPDHP68, WNT7A, TYK2, NTF4, UBBP1, PDF, UTP14A, RNF41, AC016577.1, GNA12, PCDHGA8, YTHDF1, NEXMIF, ACTG1P17, BTF3P4, FOXL1, SACK1D,
KIF22, CPTP, VEZF1P1, TOP1MT, USP1, RP13-1032I1.10, HDGF, TICRR, RAN, CLEC12A, RP11-81A1.3, IRF5P1, ZNF853, LMNB2, CORO1C, TSSK5P, KIF14, MANEA, RIOX2, PCDHGA9, PAK6, NDC1, RFWD3, POM121C, PGAP2,
AARS1, FAM53A, NPM1P6, LMNA, POLR3F, COTL1, RP11-717K11.2, TOP2A, NOLC1, EEF1A1P17, RP1-159M24.1, CSE1L, CKS1B, PEDS1-UBE2V1, MTCL2, RP11-262H14.5, XRCC3, WDR5, SLC35A4, ASLP1, RPRD1B, A4GALT, GALNT5, SKP2, DEPDC1B,
POP1, CDC25B, TSSK6, KIF4B, ANLN, DOHH, STC2, TSEN15, VPS26B, NSMF, KIF4A, RP13-39P12.2, ZNF815P, SENP3-EIF4A1, CCT2, SHD, TPX2, SAPCD2, PPP1R14B, RP11-550F7.1, RCC2, PPAN-P2RY11, CDCA8, SPR, SRF,
PNPLA5, TP53TG5, RAPGEF1, VAX2, RPL8, MELK, LPCAT1, HS6ST1, F8A3, LRRC42, PLEC, PCDHGB4, BUB1B, NGEF, NIPSNAP2, TDRD7, CAV1, RP11-692N5.2, CH17-296N19.1, MIP, JADE1, UBQLN4P1, LARP1, HNRNPA1P36, COL17A1,
HOXD13, CCDC71, POTEE, SRC, PPP1R3G, NDOR1, UBE3C, RANGAP1, RP11-756P10.3, MORF4L1P1, CARM1, CSDE1, HYDIN2, PCNPP1, MSN, HOXB9, TEX19, ARHGEF10, IRAK1, HNRNPF, SLC7A5, PXN, GMEB2, POTEF, KRT8P10,
ZNF787, CCT6A, FAM120A, HMX1, UGT1A3, SCRN1, FASN, GJA3, CDH3, ULBP3, EMX1, DPP3, KPNA2, PKDREJ, NEMP1, SSU72L2, STIP1, RPS4XP17, MTRR, SRXN1, PTGES, STARD7, TAP2, CTD-2501B8.5, LAMA5,
KARS1, SRPK1, WNT3A, FOXC1, HNRNPA3P12, RP11-989E6.13, MTSS2, XRCC6P5, CTA-242H14.1, FERMT1, DLGAP5, IQCJ-SCHIP1, KIRREL1, PTPN1, ATXN2L, GTF2IP4, PARS2, MRM1, ITGB4, SSTR5, SLC9A3P2, NACC1, DHX38, HCFC1, EIF4G1,
RP11-603B24.2, RP11-146E13.5, CEP55, FSCN1, AHRR, FIBCD1, EIF5A, HOXD11, XRCC6P2, CCT5, SEPTIN9, TRRAP, NEK2P4, PACSIN3, NSUN2, TMEM250, TIGD3, DAMA-236L13.20, APMAP, PPP1R26, SUMF2, YBX1, RPTOR, CDCA2, SPRTN,
PTDSS1, KIAA0319, DNAAF3, NECAB2, THAP4, ZNF682, KRT74, PRC1, TEKTIP1, RP11-343C2.11, MYBBP1A, GJB3, RPL7AP58, SSU72L5, CENPA, ARPC5L, MKI67, AL021546.6, ITGA6, ACTL8, PPIAP11, HECW1, GAPDHP25, PTBP1, PYGL,
EIF4H, SLC3A2, KCNJ5-AS1, PAX7, RP11-244F12.1, GALNT2, NAE1, PRPS1P2, TPD52L2, HNRNPA3P10, RPS6KC1, LRRN4CL, HSPA9, ARHGAP23, EIF3B, CTXN1, C1orf198, SNRPFP1, ALX4, CCNB1, SETP14, ALG1L6P, P4HB, FRG1EP, STK26,
LMNB1, YWHAG, SCDP1, BCOR, KNSTRN, FAM201B, EIF4A1P10, GLI4, SDF4, PSAT1, MYO1C, WNT9A, REXO1, RAMACL, AJUBA, LHX3, HSPD1P5, EIF4A1P7, KIF23, NUDT4B, NUDT4P2, TLX1, USP18, HSPA8P5, VPS39

Transcription factor: THAP11 (THAP domain containing 11)
